negative regulation of establishment of blood-brain barrier
Rattus norvegicus, Gene Ontology annotations

Any process that decreases the rate, frequency or extent of the establishment of the blood-brain barrier, a selectively permeable structural and functional barrier that exists between the capillaries and the brain.

Identifier: GO:0090212
Synonyms: negative regulation of establishment of BBB
Parent terms: is a negative regulation of cell development; is a regulation of establishment of blood-brain barrier
Regulates: negatively regulates establishment of blood-brain barrier
Aspect: biological process
Evidence codes: IMP mutant phenotype; ISO sequence orthology

Genes annotated directly (2):
- Trpv1 (transient receptor potential cation channel, subfamily V, member 1): involved in, IMP PMID:16056236
- Ttpa (alpha tocopherol transfer protein): involved in, ISO
